Therapeutic Target Database, clinical trial target

Drugs by highest clinical status
Phase 1: BNC-101; MCLA-158
Preclinical: BNC-102
Investigative: KM-4056

Function: Upon binding to R-spondins (RSPO1, RSPO2, RSPO3 or RSPO4), associates with phosphorylated LRP6 and frizzled receptors that are activated by extracellular Wnt receptors, triggering the canonical Wnt signaling pathway to increase expression of target genes. In contrast to classical G-protein coupled receptors, does not activate heterotrimeric G-proteins to transduce the signal. Involved in the development and/or maintenance of the adult intestinal stem cells during postembryonic development. Receptor for R-spondins that potentiates the canonical Wnt signaling pathway and acts as a stem cell marker of the intestinal epithelium and the hair follicle.
Class: GPCR rhodopsin
Synonyms: Orphan G protein-coupled receptor HG38; Leucine-rich repeat-containing G-protein coupled receptor 5; Gpr49; GPR67; G-protein coupled receptor HG38; G-protein coupled receptor 67; G-protein coupled receptor 49; G protein-coupled receptor 49
Gene: LGR5
Target: Leucine-rich repeat-containing GPCR 5 (LGR5)
